Carbamoyl-phosphate synthetase I (CPS1)
Therapeutic Target Database, successful target

Gene: CPS1
Synonyms: Carbamoyl-phosphate synthase [ammonia], mitochondrial; CPSase I; CPS1
Class: Carbon-nitrogen ligase
EC number: EC 6.3.4.16
Function: Involved in the urea cycle of ureotelic animals where the enzyme plays an important role in removing excess ammonia from the cell.

Drugs by highest clinical status
Approved: Polidocanol - BioForm Medical/Chemische Fabrik Kreussler & Co (modulator); Carglumic acid (activator)
